Temporal hypotrichosis
Homo sapiens, Human Phenotype Ontology gene annotations

Reduced or lacking hair growth in the temporal region (i.e., around the temples on the side of the skull).

Identifier: HP:0004524
Synonyms: Reduced hair growth in temporal region
Parent terms: is a Congenital abnormal hair pattern

Genes with this phenotype in their diseases (1):
- KRT85 (keratin 85): ectodermal dysplasia 4, hair/nail type (OMIM:602032)
